# RREB1 (ras responsive element binding protein 1)

Organism: Homo sapiens
Source: ChEA3 tissue library, retina
Content: genes co-expressed with the factor in samples of this tissue

Co-expressed genes (300):
GDAP2, GAPVD1, SENP5, NPAT, SBNO1, FNIP1, VCPIP1, RC3H1, CEP350, ZNF462, HMBOX1, UBAP2, HTT, XRN1, HYCC2, QSER1, USP34, VPS13D, ASH1L, MACF1, APLF, INO80D, CASTOR2, FAM135A, HSPE1P11,
SLMAP, LIN54, BIRC6, CXCR6, ZNF252P, ZNF451, BDP1, PTPDC1, ZBTB11, ARID2, RBM15, RP11-176H8.1, PIK3AP1, PPP6R3, LRBA, GON4L, CDC42BPA, MKLN1, TBC1D31, ZFAT, PPEF2, ERCC6L2, RO60, DNAH14, MDN1,
AFG2A, AHCTF1, OXNAD1, WDR41, RP5-1021I20.4, STRN3, ATR, ARHGEF12, GAN, AC000367.1, RALGAPA1P1, PARG, SFMBT1, BRAF, DOCK9, ARFGEF1, PHC3, AMZ1, RANBP2, PLLP, AC002400.1, RIMBP3C, ZBTB43, C2CD3, GRPEL2,
KMT2C, NRSN1, RP11-124L9.1, SMU1, MTOR, YAF2, NECAP1P2, MGA, THADA, ATM, RP11-1264N5.1, ADGRV1, AC006195.2, ANKRD36C, FAF1, ZNF407, UBR4, PHF3, RGPD8, SIPA1L1, TET2, ADAM20, DNAJC16, RP11-16E23.4, RAB3GAP2,
SMG1P3, DDX10, SYNE2, PLCG2, KCNB2, ZNF148, RP11-689E3.2, AP000769.1, PALS2, LARP1B, AIG1P1, CTD-2540L5.9, SMG1P1, USF3, DOCK4, CDYL, TNRC6B, SETX, AGO3, TAS2R30, XRRA1, MYCBP2, H4C15, SCAF11, ZNF460,
POU2F1, SETD2, CPLANE1, ZBTB20, TSGA10, ANKRD36, HSPA4, GMEB1, RP11-701H24.9, GUSBP1, PARD3, EML6, CEP128, WDR74, GPR22, DENND4C, AKAP9, MAP3K2, REV3L, EYS, NIPBL, ZFYVE26, RP11-123C21.3, ATAD2B, TOR1AIP2,
H2AC8, KRT18P31, ZNF484, CDKAL1, RP11-453N18.1, ZNF124, ZNF398, ZNF644, RP11-482L11.1, TBL1XR1, AC096949.1, ZNF121, CNOT6L, RP11-393I2.2, ATXN7, ACAP2, CLMN, SPICE1, CHFR, TACR1, RP11-451H23.1, SUMO2P8, ORC2, USP37, GUSBP2,
KDM5A, ERO1B, RP11-211A18.2, PHB1P12, LMBR1, TBC1D8, AC092881.1, RNF169, HSPA4L, RP11-211A18.1, SLC25A39P1, RP11-397P13.6, GGNBP1, MDM4, SIK3, GADD45G, ZBTB40, DMXL1, H2BC8, FYCO1, PRR4, AC007312.3, RPL23AP30, CLEC16A, SLC38A9,
LYST, WDFY3, SLC25A6P3, EXOC6B, PRSS48, AC159540.14, RP11-680L20.1, CDC73, NFIB, GPR79P, MBD5, ZNF141, RP11-486G15.1, RP11-417B4.3, NOL9, INVS, RP13-1056D16.2, ANKRD17, ATF6, MRPS30, AFF4, MIA3, NANOGP5, MCAM, ANKRD26,
KLF15, RP11-330C7.3, GUSBP9, RP11-665C16.1, UBR3, RNF168, ZCCHC7, ZBTB44, RP11-491H9.4, ZNF717, FBXL4, RP11-351O1.4, AIMP1P1, CTB-20D2.1, NKD2, NUDT19P4, AC022819.1, UBR2, SLC8A1, ADGRB1, GPR52, ALMS1, RP11-603K19.1, NEK4, ARID1B,
KRIT1, TASOR, GPX2, RP11-731D1.1, RP11-449H3.3, RP11-312B8.2, RP11-74E24.2, AHI1, TOGARAM1, FARP2, RP11-181D18.4, NDUFS5P1, RP11-274B21.1, RPS27P16, CCDC186, RNGTT, H4C5, RPS16P5, BANF1P4, RP11-95I19.2, PPP1R9A, RLF, SLC12A2, TBC1D24, PTPN2P1,
PDHX, ANAPC10P1, ZFYVE9, LRRC8B, LRCH1, CREBRF, RP11-792A8.3, RP11-329J18.4, C1orf115, ARHGEF11, RP11-123C21.2, PATJ, H2AC20, CEP295, STX19, BLTP1, GPSM2, JMJD1C, RP11-451O13.1, LRIG2, TAS2R64P, PTK2, COBL, GIGYF2, KNOP1P2
